Gene list: PMC10260405-41588 2023 1409 MOESM6 ESM.xlsx-ST12-Supplementary Table 12 Most Likely Causal Genes KLF6
Species: Homo sapiens
Database: Enrichr library Rummagene transcription factors
Study: PMC10260405
Set type: gene sets mined from supplementary tables of open-access papers
Resource: https://rummagene.com/

Genes (307):
A4GALT, AACS, ABCA7, ABCB1, ABCC1, ABCC2, ABCC4, ABCG2, ABO, ACAD8, ACADL, ACADM, ACADS, ACADSB, ACOT1, ACOT2, ACOT4, ACOX1, ACSF3, ACSM1, ACSM2A, ACSM2B, ACSM3, ACSM5, ACY1,
ACY3, ADH1A, ADH1B, ADH1C, ADHFE1, AFMID, AGA, AGMAT, AGPAT1, AGXT, AGXT2, AKR1A1, AKR1C1, AKR1C2, AKR1C3, AKR1C4, AKR1D1, AKR7A2, AKR7A3, AKR7L, ALDH1L1, ALDH4A1, ALDH7A1, ALDH9A1, ALPL,
ANGPTL3, AOC1, AOX1, APOA5, APOC1, APOE, AQP7, AQP7B, AQP7P3, ARSA, ASL, ASNS, ASPG, ASRGL1, ATIC, ATP10D, ATP13A4, BAAT, BBOX1, BHMT2, BLMH, BST1, C2, CARNS1, CBS,
CCNT2, CDA, CERS4, CES1, CES1P1, CFAP157, CNDP1, COMT, CPS1, CPT1A, CPT2, CRAT, CTH, CYP11B1, CYP11B2, CYP2A13, CYP2A6, CYP2A7, CYP2C18, CYP2C19, CYP2C9, CYP2D6, CYP2D7, CYP3A43, CYP3A5,
CYP4A11, CYP4A22, CYP4F11, CYP4F12, CYP4F2, CYP4F3, CYP4V2, DDAH1, DDC, DDT, DDTL, DECR2, DEGS1, DGLUCY, DHTKD1, DLST, DMGDH, DNAJA4, DNPEP, DPEP1, ECI2, ERO1A, ETFA, ETFDH, FAAH,
FADS1, FADS2, FDPS, FDX1, FMO3, FMO4, FN3K, FOLH1, FOLH1B, FOXRED2, FUT2, FUT2BP, GADL1, GATM, GCDH, GCH1, GCKR, GGT1, GGT2P, GGT3P, GGTLC1, GGTLC2, GGTLC3, GLB1L, GLDC,
GLS2, GLYATL3, GNMT, GNPNAT1, GNPTAB, GOT2, GSTM1, GSTM5, HACL1, HAL, HAO2, HDAC10, HIBCH, HMGCS2, HOGA1, HPD, HSD17B12, HSD17B14, HSD17B4, HYKK, IVD, KCTD8, KMO, KYAT1, KYAT3,
KYNU, L2HGDH, LACTB, LCT, LDHA, LIPC, LIPF, LPL, LYPLAL1, LYRM7, MAPK3, MBOAT7, MCCC1, MPV17L2, MRI1, MYL2, NAALAD2, NAT1, NAT2, NAT8, NAT8B, NFRKB, NIT2, NQO2, NT5C,
NTAN1, NUDT19, NUDT8, OPLAH, PAOX, PAQR9, PCCA, PCMT1, PDLIM5, PECR, PHGDH, PHYHD1, PKD1L2, PKD2L1, PM20D2, PNLIPRP2, PNMT, PNP, PON1, POR, PRODH, PSPH, PTER, PYCR3, PYROXD2,
RMDN1, RNPEP, SARDH, SAT2, SGPP1, SHMT1, SIVA1, SLC10A2, SLC13A3, SLC13A5, SLC16A9, SLC17A1, SLC17A2, SLC17A3, SLC17A4, SLC1A4, SLC22A1, SLC22A10, SLC22A16, SLC22A2, SLC22A25, SLC22A4, SLC22A5, SLC22A9, SLC25A45,
SLC25A48, SLC27A2, SLC28A1, SLC28A2, SLC34A1, SLC36A2, SLC39A8, SLC45A4, SLC5A11, SLC5A9, SLC6A12, SLC6A13, SLC6A19, SLC6A20, SLC7A5, SLC7A6, SLC7A9, SLCO1B1, SLCO1B3, SLCO1B7, SPTLC3, SRD5A2, SRR, SUCLG2, SUGCT,
SULT1A1, SULT1A2, SULT1A3, SULT1A4, SULT2A1, SUSD2, THEM4, TIGAR, TKT, TMEM176B, TMEM229B, TTC38, TYMP, UGT1A3, UGT1A4, UGT1A5, UGT1A6, UGT2B10, UGT2B11, UGT2B15, UGT2B17, UGT2B28, UGT2B4, UGT2B7, UGT3A1,
UGT3A2, UMPS, UNC93A, UPB1, XDH, XKR9, ZDHHC19
